compact myelin (GO:0043218)
Rattus norvegicus, miEAA, GO Annotations indirect mature

microRNAs (2):
rno-miR-29a-3p rno-miR-9a-5p
